# Abiraterone

Organism: Homo sapiens
Source: DSigDB
Evidence: text mining of abstracts

Genes named with it (5):
- AKR1B1 (aldo-keto reductase family 1 member B): PMID 21437832, 24100689, 21789134, 21948654, 24101480, 24139549
- CYGB (cytoglobin): PMID 23979793, 23319868, 20595043, 23966222, 22266943, 22123334
- CYP17A1 (cytochrome P450 family 17 subfamily A member 1): PMID 23565754, 23337755, 23898269, 23752196, 21807635, 23775398
- CYP2C8 (cytochrome P450 family 2 subfamily C member 8): PMID 20684610, 23906044, 22971343, 22971343, 22822591
- GCK (glucokinase): PMID 22500680, 23928659, 24480574, 23102837, 24210085, 24606458
